Appendicitis
Homo sapiens, Enrichr library DisGeNET

Set type: genes associated with a disease
Resource: https://www.disgenet.org

Genes (26):
CD14, CSF3, CXCL8, DEFB1, DEFB103A, DEFB103B, DEFB4A, DEFB4B, DMBT1, HTOR, IFNG, IL10, IL2RA, IL3, IL6, ISG20, LCN2, LEPR, MAGED2, MEFV, MTA1, MYH9, NOD2, TFE3, TLR4,
TNF
